JHOS4
Homo sapiens, Harmonizome dataset CCLE Cell Line Gene Expression Profiles

A immortal human ovary-derived fibroblast cell line cell that has the characteristics: Human ovary serous cyst adenocarcinoma cell line. Cell growth is slow. (Cell Line Ontology, CLO_0051443)

Set type: cell line
Association: gene-cell line associations by differential expression of gene across cell lines
Measurement: gene expression by microarray

High expression (309):
LOC388882, DNAI2, CRHR1, EGFL6, TACR1, SLC26A11, IL1R1, CAND2, FN3KRP, ARL16, RIPK2, HAPLN3, GPS1, MAGEA8, MFGE8, ZMAT2, PFN4, NUDT15, WNT7A, WDR45B, OXA1L, OSGIN2, TIMM21, DGKH, KIAA1191,
DBNDD1, CHCHD4, COX4I1, SFT2D2, DRC12, LHX1, OPRPN, SUCLA2, ANAPC11, TRNT1, NXNL2, FILIP1, MALT1, TMEM178A, HCCS, HIGD2A, CX3CL1, WBP4, CWC15, BMP15, MRPL12, RAB5A, LOC100505776, SLC26A7, ECRG4,
SCD5, LSM3, RMND5B, LBX1, TMEM231, CBLN2, SCGB2A1, LOC100134368, CCL28, KAZALD1, BOD1L2, NARS1, KCNIP1, BNIP1, SH3GL3, EGOT, WARS2, TTYH1, KCNG2, TRAV39, ZFYVE19, LYPD6B, NANOS1, BOD1, TXNL1,
PDHA1, NR2F6, FGF18, LOC643085, ABRAXAS2, RHPN2, TRIL, FUZ, SPRY3, MTMR2, CMC2, CPVL, NPR3, EMC8, VTCN1, CILP, CLDN10, PREX2, LOC100506497, PARP2, FZD4, RBBP7, LINC00472, PROM1, CBY1,
EGLN3, LOC100505650, NHP2, ABLIM1, CLIC5, BORCS8, PCYT2, FOLR1, AFAP1L2, TNNC1, BABAM1, SMIM2-AS1, FAM107A, NPR1, OLFM4, OXLD1, PNKP, LOC100507468, TMCC3, FOXK2, GABRG3, MKRN2, RAB9A, VEPH1, HRCT1,
SMIM7, ALKAL2, TRAV30, DPEP3, CYYR1, TRAV36DV7, MAPK9, HDAC11, RBP2, BID, SULT1E1, RNF121, ERP27, ZNF619, C2orf15, WDR73, B4GALT7, ARK2N, EXOSC8, GMNN, STAG3L4, LOC400099, RFXANK, HTR6, PRRG2,
LYLDT1, AKTIP, SUCLG1, ZNF354A, STRA13, FAF2, IL1R2, CSNK1D, UTP14C, PUDP, EMX2, GEMIN2, KLHDC4, HIF1AN, CPAMD8, SMR3B, CD47, FAS-AS1, ADAMTSL3, CFAP206, ST6GALNAC1, IMMT, CLDN16, THUMPD3, PAX2,
ZNF425, PLCE1, DEF8, ALYREF, HIKESHI, LEFTY1, SLC34A2, MRPL22, CNTD1, MALSU1, FOLH1, GSTP1, OCEL1, SLC26A2, RAF1, TMEM170A, IL15, SLPI, PTPRA, FKBP1A, KATNB1, MVD, ANKHD1, NEXMIF, ASCC1,
SLC35F5, TMEM86A, USE1, MPV17L2, MOSPD2, RHPN1-AS1, MTMR10, IFNA1, SLC35E1, UGT3A1, GLIS3-AS1, PYCR1, LRRN2, TRPT1, CERS1, MRPL48, KIR3DL1, ISYNA1, FOXS1, GSTM4, EMX2OS, DOCK1, LACTB2, STX19, CCDC146,
VPS4B, TATDN2, PAK6-AS1, NEURL3, EIF3K, DSCC1, HELLS, KLHL14, MINDY2, MYOM1, SULT1A2, CENPBD1P, C4BPA, AKAP19, CENPS, WTIP, MRNIP, LCMT2, TMEM139, TBCD, MGMT, USP10, NUPR1, GDA, MED25,
CAPN9, IDO1, DEFB1, HMX1, PPP2CB, NLRX1, CEBPG, ALG8, RAP1GAP, PAF1, ODAM, LINC00113, CCL2, FLJ13224, THSD7A, OXNAD1, DDX41, FGF21, CLDN6, COL26A1, GPR137C, MKKS, COG2, TOX4, EDN1,
RFX4, DCAF11, HACL2, KCNQ3, CYB5A, MRPL57, CTBP2, UPK1B, FABP3, PARD3B, POLR2I, IDH3B, CDH6, TRIB3, PFDN1, COQ2, SHANK2, ADAMTS5, ASPG, SLC6A12, MAPDA, SIN3B, MTG2, FAM186A, NBN,
ANXA11, MRPL34, DHCR7, FTHL17, NDUFB5, KLK13, MRPL52, MEOX1, TLE1

Low expression (249):
UBN2, FAM120B, ADGRG7, CDKN2B-AS1, ZNF410, CHMP7, RNASE7, ATP13A3, OPA1, LOC440173, YTHDC2, HNRNPA0, FBXO30, GYS2, PPP6C, LOC286437, RNF111, PROZ, TMEM167A, PMCHL2, KDM4B, LYRM7, ERI1, C6orf52, TBATA,
SREK1IP1, TBX4, TEX41, ERCC6L2, SNW1, PSMA3-AS1, FXN, TXN, WDR36, MED13, TMEM250, FAM194C, CNOT2, TMEM181, PDCD2, SMG6, NLN, PPP2R2A, PKD1, PPIA, PTAR1, TBP, TMEM132B, RBPJ, PAK2,
ATAT1, NRF1, ENTPD4, SET, ZNF646, LDB2, PSMB1, CEP83, POLR2A, DOT1L, BTBD17, NCBP2, BTG1, TMEM190, CAAP1, SNHG7, UGT2B4, PIGZ, INTS10, STRIP2, SANBR, SMG1, SEPTIN4, JKAMP, DRC9,
HNRNPA3P1, ALK, RNF187, PIP5K1C, SNX30, PRKAR2A, CEP57L1, CLRN3, MYH15, ASCC2, ARID1B, SIRAL2, TPST2, LILRB4, RLIG1, TRIM4, ATG12, TNKS, KATNA1, MAGEB6, TMED10, WTAP, ZNF300P1, LOC401320, CHST1,
PRKAR1A, KRTAP4-3, GMEB1, LIN28B, THUMPD1, PRMT8, SERGEF, ITGA9, UBE2A, ARL6IP1, VPS37A, FKBP7, SOX5, PABIR1, ZBTB6, CCR7, ZNF500, WSB1, GOLGA1, GLE1, GNA13, SMTN, FKTN, DCAF1, FTSJ3,
BIN3, GDF10, SMAD5, SLC30A5, CARS2, USP20, ENOX2, THEMIS, TMEM50A, WIPI2, CBFB, RANBP10, METTL9, TRIM66, PI4K2B, LOC100128653, ATP6V1B2, GCG, ZNF513, CHL1-AS2, LMLN, PRRC1, WWP2, NEIL2, MKLN1,
RBM25, GABBR1, PPP3CA, CDHR3, IL36G, ENKUR, C1QTNF12, PMP2, HNRNPA3, BNIP3L, PCMT1, TMEM164, RAD23B, NEUROG3, CRADD, NOS2, GPR75, CDK5R1, ASB1, LOC200772, IFT74, SARDH, STIM2, SLC25A53, FAM47C,
MROH2A, COL11A2, SLC9A5, MAP4K5, STK11IP, HNRNPD, CAPZA2, AK2, PINX1, FLJ32955, PKD2L2, LOC100505878, TAF12, NEK9, INIP, TNNI2, RAB28, ODF2, EXOSC9, WDR44, EIF3B, CACNG2, MEGF11, MLLT1, MTURN,
ARMC10, CCDC112, EOGT, CYB5R4, OR5E1P, TRAV27, HINT1, LCAT, NEDD1, SCARF1, SMC5, PABIR2, STK25, TMEM38B, ASZ1, BRAT1, FHIP2B, LOC100287015, UBE2N, MRPL18, KIAA1210, DENND1A, YJU2B, CENPT, RAB14,
CCR2, SERAC1, ANKRD13B, SCAF8, IL5, DCPH1, TMEM44, ELL2, CALCOCO1, CLDND1, COMMD6, CFAP73, SKP1, PLAA, MAP1A, LOC171391, BCAP29, FCN1, IPO7, DMPK, KCNH3, HNRNPK, MOG, C9orf72
